CD8-positive, Alpha-Beta Memory T cell - Spleen
Homo sapiens, Enrichr library HuBMAP ASCTplusB augmented 2022

Set type: marker genes of a cell type
Resource: https://hubmapconsortium.github.io/ccf-asct-reporter/

Genes (105):
ABHD17A, AC004967.7, AC241585.1, ADCK2, AKAP17A, ALYREF, ANGPTL6, AP1S2, ARRB2, AVEN, BAG3, BLOC1S4, BTBD6, C8orf58, C8orf82, CAP1, CD27, CD3E, CD4, CD8A, CPTP, CTB-50L17.10, DEXI, ENDOG, ENTR1,
FCMR, FIZ1, GFER, GGA2, GIPC1, HABP4, IFNLR1, INPP5A, KDM4B, LPAR2, LRP5L, LYRM9, MBLAC1, MZT2A, NAMPT, NEIL2, NFKB1, NMB, NPIPB11, NUDT18, OGFR, PELI3, PI4K2A, PIM3, PIP4K2A,
PLEKHB1, PMS2CL, PMS2P3, PNMA1, POLRMT, PPAN, PPP1R35, PPP1R3F, PPTC7, PRKAR1A, PRKCQ, PRKCZ, PRKX, PTGES2, PTPRC, RASAL3, RBM38, RBM39, RCC1L, RELB, RELL2, RFNG, RIOX1, RSAD1, SACK1G,
SIAH2, SIT1, SLC25A42, SMAP2, STK11, STK17B, TAF6L, TCEA2, TMEM102, TMEM129, TMEM250, TNIP2, TNK1, TOMM40, TSPAN17, TSR3, TTC12, TYSND1, ZAP70, ZBTB22, ZBTB32, ZC3H12D, ZFP69B, ZFYVE28, ZNF580,
ZNF775, ZNF777, ZNF784, ZNF80, ZXDA
